Organism: Drosophila melanogaster
Source: Alliance of Genome Resources disease annotations
Evidence codes: IEA electronic annotation

Associated genes (6):
- nAChRalpha1 (nicotinic Acetylcholine Receptor alpha1): implicated via orthology, IEA based on CHRNA2 (Hsa)
- nAChRalpha2 (nicotinic Acetylcholine Receptor alpha2): implicated via orthology, IEA based on CHRNA2 (Hsa)
- nAChRalpha3 (nicotinic Acetylcholine Receptor alpha3): implicated via orthology, IEA based on CHRNA2 (Hsa)
- nAChRalpha4 (nicotinic Acetylcholine Receptor alpha4): implicated via orthology, IEA based on CHRNA2 (Hsa)
- nAChRbeta1 (nicotinic Acetylcholine Receptor beta1): implicated via orthology, IEA based on CHRNA2 (Hsa)
- nAChRbeta2 (nicotinic Acetylcholine Receptor beta2): implicated via orthology, IEA based on CHRNA2 (Hsa)

Disease: autosomal dominant nocturnal frontal lobe epilepsy 4
An autosomal dominant nocturnal frontal lobe epilepsy that has material basis in heterozygous mutation in the CHRNA2 gene on chromosome 8p21.
Identifier: DOID:0060685
Synonyms: autosomal dominant nocturnal frontal lobe epilepsy type 4; benign familial infantile convulsions 6; benign familial infantile seizures 6; BFIC6; BFIS6; CHRNA2-RELATED DISORDER
Parent terms: is a benign familial infantile epilepsy; is a autosomal dominant nocturnal frontal lobe epilepsy; is a Somnambulism
